Organism: Homo sapiens
Source: TISSUES (Jensen lab), knowledge channel; confidence from 1 to 5
Aspect: BrendaTissueOBO

Genes annotated directly (3):
- CAD (carbamoyl-phosphate synthetase 2, aspartate transcarbamylase, and dihydroorotase): confidence 4, UniProtKB-RC
- SERPINF1 (serpin family F member 1): confidence 4, UniProtKB-RC
- SFRP1 (secreted frizzled related protein 1): confidence 4, UniProtKB-RC

Term: lung fibroblast cell line
Identifier: BTO:0000161
Parent terms: is a lung cell line; is a fibroblast cell line
Child terms with annotated genes: HELF cell (1)
